GO term: regulation of multicellular organismal development
Species: Macaca mulatta
Database: Gene Ontology annotations
Description: Any process that modulates the frequency, rate or extent of multicellular organismal development.
Identifier: GO:2000026
Parent terms: is a regulation of developmental process; is a regulation of multicellular organismal process
Regulates: regulates multicellular organism development
Child terms with annotated genes: regulation of epithelial cell differentiation (95); regulation of skeletal muscle tissue regeneration (9); regulation of embryonic development (42); regulation of hair follicle development (10); regulation of nervous system development (192); regulation of heart growth (19); regulation of cartilage development (32); regulation of biomineral tissue development (63); regulation of vasculature development (208); regulation of bone development (4); regulation of lactation (2); regulation of hemopoiesis (228); regulation of epithelial tube formation (6); regulation of female gonad development (3)
Aspect: biological process
Further genes annotated only to more specific terms: 772
Evidence codes: IEA electronic annotation

Genes annotated directly: involved in, IEA (17):
- BMPR2 (bone morphogenetic protein receptor type 2)
- BMP6 (bone morphogenetic protein 6)
- RUNX1 (RUNX family transcription factor 1)
- ACVR1 (activin A receptor type 1)
- TNN (tenascin N)
- PRKCA (protein kinase C alpha)
- PIK3CD (phosphatidylinositol-4,5-bisphosphate 3-kinase catalytic subunit delta)
- BMP7 (bone morphogenetic protein 7)
- ZBTB16 (zinc finger and BTB domain containing 16)
- LIF (LIF interleukin 6 family cytokine)
- IL34 (interleukin 34)
- CCN1 (cellular communication network factor 1)
- PRKCB (protein kinase C beta)
- QKI (QKI, KH domain containing RNA binding)
- ACVRL1 (activin A receptor like type 1)
- ADD1 (adducin 1)
- KRIT1 (KRIT1 ankyrin repeat containing)
